GO term: Arp2/3 complex binding
Species: Macaca mulatta
Database: Gene Ontology annotations
Description: Binding to an Arp2/3 complex, a protein complex that contains two actin-related proteins, Arp2 and Arp3, and five novel proteins (ARPC1-5).
Identifier: GO:0071933
Parent terms: is a protein-containing complex binding
Aspect: molecular function
Evidence codes: IBA biological aspect of ancestor; IEA electronic annotation

Genes annotated directly (1):
- WHAMM (WASP homolog associated with actin, golgi membranes and microtubules): enables, IBA; IEA

Genes annotated directly: enables, IEA (7):
GMFB, IQGAP2, DNAI3, SNX9, GMFG, AVIL, CORO1B

Genes annotated directly: enables, IBA (5):
JMY, NCKIPSD, WASF1, WASF2, WASF3
